Organism: Homo sapiens
Source: Gene Ontology annotations
Aspect: biological process
Evidence codes: IDA direct assay; IEA electronic annotation; ISS sequence or structural similarity

Genes annotated directly (10):
- ZNF777 (zinc finger protein 777): involved in, IDA PMID:31856708
- CALHM3 (calcium homeostasis modulator 3): involved in, ISS; IEA
- SYT1 (synaptotagmin 1): involved in, IEA
- SGTB (small glutamine rich tetratricopeptide repeat co-chaperone beta): involved in, IEA
- TMEM120B (transmembrane protein 120B): involved in, ISS; IEA
- ZNF746 (zinc finger protein 746): involved in, IDA PMID:31856708
- MAT2A (methionine adenosyltransferase 2A): involved in, IDA PMID:25075345
- TMEM120A (transmembrane protein 120A): involved in, IDA PMID:26024229; IEA
- CALHM1 (calcium homeostasis modulator 1): involved in, IEA
- KCNC2 (potassium voltage-gated channel subfamily C member 2): involved in, ISS; IEA

Further genes annotated to more specific terms (16):
- GRIN2B (glutamate ionotropic receptor NMDA type subunit 2B)
- CPSF6 (cleavage and polyadenylation specific factor 6)
- GRIA3 (glutamate ionotropic receptor AMPA type subunit 3)
- RRM2 (ribonucleotide reductase regulatory subunit M2)
- KRT1 (keratin 1)
- HSD17B8 (hydroxysteroid 17-beta dehydrogenase 8)
- RRM1 (ribonucleotide reductase catalytic subunit M1)
- CPSF7 (cleavage and polyadenylation specific factor 7)
- NUDT21 (nudix hydrolase 21)
- PKD2 (polycystin 2, transient receptor potential cation channel)
- FARSA (phenylalanyl-tRNA synthetase subunit alpha)
- FARSB (phenylalanyl-tRNA synthetase subunit beta)
- PKD1 (polycystin 1, transient receptor potential channel interacting)
- CBR4 (carbonyl reductase 4)
- KRT10 (keratin 10)
- GRIN1 (glutamate ionotropic receptor NMDA type subunit 1)

GO term: protein heterooligomerization
The process of creating protein oligomers, compounds composed of a small number, usually between three and ten, of component monomers that are not all identical. Oligomers may be formed by the polymerization of a number of monomers or the depolymerization of a large protein polymer.
Identifier: GO:0051291
Synonyms: protein heterooligomer assembly; protein heterooligomer biosynthesis; protein heterooligomer biosynthetic process; protein heterooligomer formation
Parent terms: is a protein complex oligomerization
Child terms with annotated genes: protein heterotetramerization (16)
